# HP_GYNECOMASTIA

Organism: Homo sapiens
Source: MSigDB 2026.2.Hs, Human Phenotype Ontology

Gynecomastia. Abnormal development of large mammary glands in males resulting in breast enlargement. [https://orcid.org/0000-0002-0736-9199]

Members (102):
- AFF4 (ALF transcription elongation factor 4)
- AIP (AHR interacting HSP90 co-chaperone)
- AKT2 (AKT serine/threonine kinase 2)
- ALMS1 (ALMS1 centrosome and basal body associated protein)
- ANOS1 (anosmin 1)
- AR (androgen receptor)
- AXL (AXL receptor tyrosine kinase)
- BCL11A (BCL11 transcription factor A)
- BMP6 (bone morphogenetic protein 6)
- CCDC141 (coiled-coil domain containing 141)
- CDH23 (cadherin related 23)
- CHD7 (chromodomain helicase DNA binding protein 7)
- COQ8A (coenzyme Q8A)
- CPE (carboxypeptidase E)
- CUL4B (cullin 4B)
- CYB5A (cytochrome b5 type A)
- CYP11A1 (cytochrome P450 family 11 subfamily A member 1)
- CYP11B1 (cytochrome P450 family 11 subfamily B member 1)
- CYP17A1 (cytochrome P450 family 17 subfamily A member 1)
- CYP19A1 (cytochrome P450 family 19 subfamily A member 1)
- CYP21A2 (cytochrome P450 family 21 subfamily A member 2)
- DCC (DCC netrin 1 receptor)
- DES (desmin)
- DHX37 (DEAH-box helicase 37)
- DUSP6 (dual specificity phosphatase 6)
- EMX2 (empty spiracles homeobox 2)
- ERMARD (ER membrane associated RNA degradation)
- FEZF1 (FEZ family zinc finger 1)
- FGF17 (fibroblast growth factor 17)
- FGF8 (fibroblast growth factor 8)
- FGFR1 (fibroblast growth factor receptor 1)
- FLRT3 (fibronectin leucine rich transmembrane protein 3)
- FMR1 (fragile X messenger ribonucleoprotein 1)
- GATA4 (GATA binding protein 4)
- GNRH1 (gonadotropin releasing hormone 1)
- GNRHR (gonadotropin releasing hormone receptor)
- HDAC8 (histone deacetylase 8)
- HESX1 (HESX homeobox 1)
- HFE (homeostatic iron regulator)
- HPGD (15-hydroxyprostaglandin dehydrogenase)
- HS6ST1 (heparan sulfate 6-O-sulfotransferase 1)
- HSD17B3 (hydroxysteroid 17-beta dehydrogenase 3)
- HSD3B2 (hydroxy-delta-5-steroid dehydrogenase, 3 beta- and steroid delta-isomerase 2)
- IL17RD (interleukin 17 receptor D)
- ITGA3 (integrin subunit alpha 3)
- KISS1 (KiSS-1 metastasis suppressor)
- KISS1R (KISS1 receptor)
- LAS1L (LAS1 like ribosome biogenesis factor)
- LEP (leptin)
- LEPR (leptin receptor)
- LHB (luteinizing hormone subunit beta)
- MAP3K1 (mitogen-activated protein kinase kinase kinase 1)
- MECP2 (methyl-CpG binding protein 2)
- MEN1 (menin 1)
- NDNF (neuron derived neurotrophic factor)
- NHLH2 (nescient helix-loop-helix 2)
- NR0B1 (nuclear receptor subfamily 0 group B member 1)
- NR5A1 (nuclear receptor subfamily 5 group A member 1)
- NSMF (NMDA receptor synaptonuclear signaling and neuronal migration factor)
- PDE11A (phosphodiesterase 11A)
- PHF6 (PHD finger protein 6)
- PIK3CA (phosphatidylinositol-4,5-bisphosphate 3-kinase catalytic subunit alpha)
- PLAAT3 (phospholipase A and acyltransferase 3)
- PNPLA6 (patatin like domain 6, lysophospholipase)
- POLR3A (RNA polymerase III subunit A)
- PRKAR1A (protein kinase cAMP-dependent type I regulatory subunit alpha)
- PROK2 (prokineticin 2)
- PROKR2 (prokineticin receptor 2)
- PSMB8 (proteasome 20S subunit beta 8)
- PTEN (phosphatase and tensin homolog)
- RBM28 (RNA binding motif protein 28)
- REL (REL proto-oncogene, NF-kB subunit)
- RFC4 (replication factor C subunit 4)
- RNF216 (ring finger protein 216)
- RSPO1 (R-spondin 1)
- SCN4A (sodium voltage-gated channel alpha subunit 4)
- SEMA3A (semaphorin 3A)
- SEMA3E (semaphorin 3E)
- SH3PXD2B (SH3 and PX domains 2B)
- SLC29A3 (solute carrier family 29 member 3)
- SLCO2A1 (solute carrier organic anion transporter family member 2A1)
- SMC5 (structural maintenance of chromosomes 5)
- SMCHD1 (structural maintenance of chromosomes flexible hinge domain containing 1)
- SOX10 (SRY-box transcription factor 10)
- SOX9 (SRY-box transcription factor 9)
- SPRY4 (sprouty RTK signaling antagonist 4)
- SPTBN1 (spectrin beta, non-erythrocytic 1)
- SRA1 (steroid receptor RNA activator 1)
- SRY (sex determining region Y)
- STK11 (serine/threonine kinase 11)
- TAC3 (tachykinin precursor 3)
- TACR3 (tachykinin receptor 3)
- TCF20 (transcription factor 20)
- TMEM53 (transmembrane protein 53)
- TTI1 (TELO2 interacting protein 1)
- VAMP7 (vesicle associated membrane protein 7)
- WDR11 (WD repeat domain 11)
- WT1 (WT1 transcription factor)
- WWOX (WW domain containing oxidoreductase)
- XPO1 (exportin 1)
- ZBTB20 (zinc finger and BTB domain containing 20)
- ZFPM2 (zinc finger protein, FOG family member 2)

Exact source: HP:0000771
